# kcnn4

Organism: Homo sapiens
Source: Harmonizome dataset GeneRIF Biological Term Annotations
Set type: biological term
Association: gene-biological term associations from literature-supported statements describing functions of genes
Measurement: association by literature curation

potassium channel, calcium activated intermediate/small conductance subfamily N alpha, member 4. The protein encoded by this gene is part of a potentially heterotetrameric voltage-independent potassium channel that is activated by intracellular calcium. Activation is followed by membrane hyperpolarization, which promotes calcium influx. The encoded protein may be part of the predominant calcium-activated potassium channel in T-lymphocytes. This gene is similar to other KCNN family potassium channel genes, but it differs enough to possibly be considered as part of a new subfamily. [provided by RefSeq, Jul 2008] (NCBI Entrez Gene Database, 3783)

Genes (4):
CXCL8, IL6, KCNN4, PTP4A3
